Transcription factor: NR1H3 (nuclear receptor subfamily 1 group H member 3)
Species: Homo sapiens
Database: ChEA3 tissue library, lung
Content: genes co-expressed with the factor in samples of this tissue

Co-expressed genes (300):
SNX10, CYP27A1, C1QA, MS4A4A, ALAS1, CD300C, IFI30, HLA-DRA, FBP1, CAPG, MARCO, C1QB, SOAT1, PLIN2, PILRA, WI2-1896O14.1, FABP4, FCGRT, C3AR1, HCK, RAB20, ARRDC4, IFNGR2, CCR1, ABCG1,
CD86, PPARG, RNF13, FGR, IL3RA, CD300LF, CXCL16, ACP2, IRF8, OSCAR, TREM2, PIK3AP1, CD68, STAC, CCL18, CCRL2, CTSD, SLC31A2, LY86, HLA-DMA, FABP3, ADPRH, ATP6V1B2, ALDH2, SLC49A3,
GRN, SECTM1, GCHFR, LILRB4, RBP4, HLA-DMB, FAM89A, HEXB, VSIG4, FABP5, NCF1, CNDP2, BHLHE41, MS4A7, DRAM2, CTSB, CTSS, PTPRO, C1QC, C1orf162, HLA-DPA1, MCOLN1, VMO1, MAN2B1, EMILIN2,
SLC11A1, APOC4-APOC2, HLA-DQB1, SLC2A6, RMDN3, TREM1, ABCG2, TYROBP, ADTRP, RNF130, NCF1C, TMEM150B, APOC1, GPR137B, RIPK2, FTL, HLA-DRB1, TYMP, FDX1, TNNI2, PLBD1, ACOT4, MGAT1, PSAP, APOE,
FIG4, MLX, TCIRG1, IL10RB, PLEKHO2, ACADS, HLA-DPB1, TCN2, HK3, GLIPR2, OPN3, DNASE2B, SDC2, SOWAHD, PTAFR, SERPING1, SCPEP1, AGRP, CYRIA, CCL23, FCER1G, ATP6AP1, SQOR, UBE2E2, CSTB,
OLR1, DPEP2, THEMIS2, IRF5, PLEKHB2, CTB-134H23.3, SLC6A12, SERPINA1, LAIR1, AIF1, C2, PPT1, CD74, P2RX7, MYD88, PRSS36, SLAMF9, GLUL, ALOX5, SLC7A7, ATP6V1A, ADA2, RRAGD, HSD3B7, FCGR3A,
UNC93B1, ENPP4, NAPSB, TRPV2, NCF2, KLF11, CD40, NLRC4, ATP6V0B, STX11, PCOLCE2, LRRC25, CH17-472G23.1, APOC2, RPS6KA1, HK2, CD14, LYN, SPI1, GUSB, CST3, LDHD, CLIC2, SIRPB1, ACP5,
SNX2, ADAP2, TSPO, CCL20, NMB, SLC43A3, CTSL, ERP44, TOM1, THBD, LPL, LAPTM5, SPG21, CD4, CD80, CREG1, RNASE6, FLVCR2, FPR3, TMEM38B, TNFSF13, ALOX5AP, HPGDS, ATP6V1F, STX12,
HNMT, PLA2G15, CD163, SYNGR2, COMT, DCSTAMP, ATP6V1H, KMO, GRB2, TMBIM1, GPD1, ATP6V0D1, NOD2, ADPGK, GM2A, RNASET2, RASSF4, RETN, SLAMF8, DDO, MMP19, CSGALNACT2, MCEMP1, LAMP2, NFKBIE,
HEXA, TNFAIP6, SLC15A3, SLC29A3, RNH1, OASL, CD274, AGPAT2, OTUD1, CD300A, P2RX4, PEPD, NCF1B, POR, SLC27A3, TM4SF19, SIGLEC9, TLR1, OSBPL11, TPP1, HLA-DRB3, C8B, EDEM2, ZMYND15, CPVL,
SIGLEC1, SMCO4, HLA-DRB5, ARL11, HSD17B14, STAT5A, NCF4, DNASE2, LTA4H, HLA-DRB4, DASS-397D15.5, SLCO2B1, ANXA5, CD53, IL27, SAT1, SIDT2, TIPE2, ANPEP, LIPA, RNF135, APIP, MT1G, TNFSF12-TNFSF13, CD52,
NECAP2, FKBP15, CXCL3, ACSL1, MS4A14, CYBB, ATP6AP2, LILRB1, RNF144B, M6PR, CD5L, FBXO6, LGALS3, MANBA, GGA2, AP5B1, LILRB3, DNAJB9, SDCBP, NINJ1, IL4I1, TFEC, MIIP, KCNA3, MAFB
